Organism: Homo sapiens
Source: Enrichr library DisGeNET
Set type: genes associated with a disease
Resource: https://www.disgenet.org

Genes (11):
- AGT (angiotensinogen)
- NOS3 (nitric oxide synthase 3)
- PRL (prolactin)
- MYOCD (myocardin)
- CYBA (cytochrome b-245 alpha chain)
- TNF (tumor necrosis factor)
- MTHFR (methylenetetrahydrofolate reductase)
- PDE4D (phosphodiesterase 4D)
- LTA (lymphotoxin alpha)
- CSF3 (colony stimulating factor 3)
- ITGB3 (integrin subunit beta 3)

Set: Infarction
